TLR6 (Homo sapiens): relations recorded in curated interaction databases

TLR6 interacts with ADARB2 (HPRD) [PMID 17000644]; ALDH18A1 (HPRD) [PMID 17000644]; ARID5B (HPRD) [PMID 17000644]; BCKDK (HPRD) [PMID 17000644]; BMI1 (IntAct) [PMID 34316702]; BTK (BioGRID/HPRD) [PMID 12724322]; CD36 (IntAct) [PMID 20037584]; CENPV (HPRD) [PMID 17000644]; CHD2 (HPRD) [PMID 17000644]; FAM120C (HPRD) [PMID 17000644]; HRAS (BioGRID) [PMID 30655611]; INO80B (HPRD) [PMID 17000644]; IQUB (IntAct/BioGRID) [PMID 28514442, 33961781]; KIF20A (BioGRID) [PMID 31586073]; OGT (HPRD) [PMID 17000644]; PARP12 (HPRD) [PMID 17000644]; PPP1R10 (HPRD) [PMID 17000644]; RBAK (HPRD) [PMID 17000644]; RREB1 (HPRD) [PMID 17000644]; RSBN1 (HPRD) [PMID 17000644]; SIGLEC5 (IntAct) [PMID 25187624]; SPTBN1 (HPRD) [PMID 17000644]; SUMO1 (HPRD) [PMID 17000644]; TLR1 (IntAct/BioGRID) [PMID 23155421, 28514442, 33961781]; TLR10 (IntAct) [PMID 23155421].
TLR6 interacts with TLR2 (IntAct/HPRD) [PMID 12077222, 20067962, 23155421]; TLR4 (IntAct) [PMID 20037584]; TRAP1 (HPRD) [PMID 16482509]; WDR33 (HPRD) [PMID 17000644]; YTHDC1 (BioGRID) [PMID 34048709]; ZMYND11 (HPRD) [PMID 17000644]; ZNF174 (HPRD) [PMID 17000644]; ZNF317 (HPRD) [PMID 17000644]; ZNF592 (HPRD) [PMID 17000644]; ZNF687 (HPRD) [PMID 17000644]; ZNF768 (HPRD) [PMID 17000644]; ZSCAN12 (HPRD) [PMID 17000644].
TLR6 is in a complex with TLR2 (IntAct) [PMID 14681455, 33576548, 34180006]; TLR4 (IntAct) [PMID 14681455, 20037584, 33576548, 34180006].